Disease: autoimmune uveitis
Species: Rattus norvegicus
Database: Rat Genome Database disease ontology annotations
Description: An autoimmune disease of eyes, ear, nose and throat that is located in the uvea.
Identifier: DOID:0040088
Parent terms: is a autoimmune disease of eyes, ear, nose and throat; is a uveitis
Evidence codes: ISO sequence orthology

Genes annotated directly (1):
- Mir21 (microRNA 21): ameliorates, ISO PMID:31228813
